Organism: Candida albicans SC5314
Source: Gene Ontology annotations
Aspect: cellular component
Evidence codes: IDA direct assay

Genes annotated directly (1):
- CDC11 (septin): located in, IDA PMID:17765684

Further genes annotated to more specific terms (4):
CDC12, CDC3, BNR1, CDC10

GO term: cellular bud neck septin structure
Any of a series of septin structures that are localized in the bud neck of a budding fungal cell during the cell cycle.
Identifier: GO:0000399
Parent terms: is a cellular anatomical structure; part of cellular bud neck; part of cell division site
Child terms with annotated genes: cellular bud neck septin ring (4); cellular bud neck split septin rings (1)
